GO term: tRNA 3'-terminal CCA addition
Species: Aspergillus nidulans FGSC A4
Database: Gene Ontology annotations
Description: Post-transcriptional addition of the terminal 3' CCA sequence to a tRNA which does not encode this sequence within the primary transcript. CCA addition proceeds by the sequential addition of CTP, CTP, and then ATP to the 3' end of the tRNA, yielding a diphosphate with each nucleotide addition.
Identifier: GO:0001680
Parent terms: is a tRNA 3'-end processing
Aspect: biological process
Evidence codes: IBA biological aspect of ancestor; IEA electronic annotation

Genes annotated directly (1):
- ANIA_10924 (tRNA adenylyltransferase): involved in, IBA; IEA
